# HCC2935

Organism: Homo sapiens
Source: Enrichr library DepMap CRISPR GeneDependency CellLines 2023
Set type: genes whose CRISPR knockout reduces the fitness of a cancer cell line
Resource: https://depmap.org/

Genes (316):
AARD, AARS2, ABHD11, ABHD17A, ACTA1, ADAM11, ADPRS, AHCYL1, AHNAK, AJM1, AK2, AKIRIN1, ALG10B, ALG8, AQP12B, ARHGEF7, ASPM, ATG9A, ATP5ME, ATP5MG, ATXN10, B3GAT3, BRD2, BRD7, C12orf56,
C17orf58, C18ORF21, C1D, C1QTNF4, C6orf136, C9orf78, CA5A, CACNB3, CADM4, CAND1, CATSPERQ, CCDC51, CD5, CDC25B, CDK6, CDS2, CEND1, CENPP, CENPU, CEP55, CEP85, CHCHD5, CHRNG, CIT, CIZ1,
CNTNAP1, COA3, COA5, COX4I1, CSH2, CTC1, CWC25, CWF19L1, CYC1, DCTN1, DDX1, DDX19A, DIDO1, DNAJA1, DNLZ, DPP7, DPPA2, DPY30, DSTN, DUXA, EARS2, EDC4, EEFSEC, EIF3K, EIF4E2,
ELMO2, EMC1, ENO1, ERAL1, ESCO2, EXOC7, FAAH, FAAP20, FAM110D, FANCI, FARS2, FBLIM1, FERMT2, FGFR1, FIS1, FLII, FOSL1, FOXD4L5, FOXM1, FOXO3, FRG2C, G3BP1, GANAB, GATB, GDF1,
GET1, GFM1, GFM2, GGA3, GOLGA6D, GPI, H2AC8, H3-4, HAPLN2, HARS2, HES6, HEXIM1, HIGD2A, HK2, HMBS, HSD17B10, ICMT, IDH3A, IMMT, INHBE, ITGAV, ITGB5, KAT7, KCTD10, KDF1,
KDM8, KDSR, KIF14, KIF22, KRTAP10-1, KRTAP10-9, KRTAP5-1, LARP7, LARS2, LCE3C, LCMT1, LEMD2, LENG1, LENG8, LMNA, LPAR1, LRRC37A2, MAP4K2, MAST2, MBTPS2, MCPH1, MEMO1, METTL17, MFF, MIB2,
MIOS, MIPEP, MLX, MMP17, MRE11, MRM2, MROH6, MRPL12, MRPL14, MRPL15, MRPL16, MRPL17, MRPL19, MRPL20, MRPL22, MRPL23, MRPL24, MRPL28, MRPL44, MRPL47, MRPL50, MRPL51, MRPS17, MRPS18B, MRPS18C,
MRPS25, MRPS27, MRPS31, MRPS6, MRPS7, MRPS9, MT1G, MT2A, MTF1, MTFMT, MTG1, MTRFR, MYO1H, NACA2, NAPRT, NARS2, NDUFA10, NDUFS1, NFATC2IP, NFE2, NFE2L3, NME2, NPM3, NSRP1, NSUN4,
NUDT16L1, OR10A4, OR10C1, OR4C46, OR4D1, OR4D9, OST4, OTOP2, PAK2, PARS2, PBX2, PCNX3, PDCL, PER2, PF4, PLEKHM1, PNKP, POLR1G, POLR2M, POM121, PPOX, PPP1CC, PRAMEF18, PRB2, PRDX1,
PRDX2, PRKRIP1, PRR7, PRUNE1, PSTK, PTBP1, PTCD1, PTGES2, PTK2, PXN, PYURF, RAB18, RANBP1, RBSN, RCC1L, RCOR1, RELA, RHOA, RHPN1, RIC8A, RNF168, RNF25, RNF40, RPUSD3, RRAGC,
SCRIB, SCRT1, SCYL1, SEPHS1, SEPHS2, SEPSECS, SEPTIN2, SETD2, SFTA2, SHLD2, SLC25A37, SLC3A2, SLC6A8, SLC7A4, SLX4, SMARCA2, SNED1, SOCS5, SP3, SP6, SPCS1, SPMAP1, SSBP1, STARD7, STRIP1,
SUGP2, TAFAZZIN, TEFM, TEN1, THAP5, TIGD5, TIPARP, TMSB10, TPM2, TPRKB, TRIM46, TRMT10C, TRMT61A, TRUB2, TUFM, TWNK, UBIAD1, UNC45A, UNC50, UPF3B, UQCC1, UQCRB, UQCRQ, VPS16, VPS45,
VPS4A, VPS52, VTI1B, WAC, WARS2, XRCC2, YPEL1, YPEL3, ZBTB7A, ZC3H3, ZFP36L1, ZFP41, ZNF185, ZNF511, ZNF696, ZNHIT1
